# ZNF350 (zinc finger protein 350)

Organism: Homo sapiens
Source: ChEA3 tissue library, breast
Content: genes co-expressed with the factor in samples of this tissue

Co-expressed genes (300):
CTD-2033A16.2, TUBB8B, TRGVA, RP11-266L9.4, YTHDC1, OR8G2P, ATP1B1P1, RP11-788M5.3, EIF4BP5, TUBB7P, RP11-313I2.8, OR3B1P, RP11-529A4.5, RP11-232A1.2, RP11-93K22.7, KRTAP20-3, OR51G2, RP5-1163L11.2, BORCS7-ASMT, RP11-187E13.3, HSPE1P1, RPL29P29, EIF4EBP2P3, AF146191.8, RP11-568G20.2,
OR6C73P, IRGC, OR8B8, ENSAP1, DPPA5P1, DNM1P17, RPL30P10, RP11-497J7.4, OR2AS2P, RPS28P1, TP53TG3E, RP11-676F20.2, NWD2, ZNF619P1, OR5BQ1P, WI2-88277B6.1, OC90, RP11-339D20.1, TBC1D3F, RP11-419N10.6, RP11-160C18.5, RP11-560G2.2, AC008265.2, RP11-59D5__B.3, SPANXN1,
RP11-320J16.1, SSMEM1, POTEB2, DNAAF3, PLA2G2F, OR51A7, IGLVI-63, RP11-1396O13.22, RP13-150K15.1, EPHA10, BOLA3P2, CPEB3, RP11-414C16.1, SIGLEC28P, RP11-747H12.7, OR2D3, RP11-592N21.1, RP11-453D16.2, EI24P4, OR5B10P, TP53TG3C, AKR1B1P2, OR2AS1P, CDX2, RP11-766H1.1,
TP53TG3, TRMT112P4, OR5J2, RPL17P12, SMAP2, MGAT2P1, KB-226F1.5, RP5-1049N15.2, MRM3P1, KCTD9P4, GRIN2B, HNRNPA1P23, RP11-25I15.1, SNX9, AC009518.3, CPLX4, REXO1L6P, GUCA1C, PSMC1P2, RP11-177N22.2, RPS27P25, CTAGE10P, RP11-429P7.1, RP11-160H12.3, AC016831.6,
RP11-147B8.4, HOXD10, CCNQP1, RP11-167P22.4, GTF2F2P1, TPRX1P1, RP11-101K23.1, AHCYP7, OR13D1, NFATC2, ELL2P4, NMB, RP11-382A18.3, SAGE1, HSP90B3P, AC136352.1, RP11-113C12.8, REXO1L10P, MTNR1B, TRBV24-1, RP11-1281K21.2, RP11-494K3.2, CTAGE14P, LYG2, RP11-384C12.1,
SMAD9, RP11-51L5.3, SPANXN5, KB-1562D12.2, RP11-143H17.1, MTATP6P7, XKRX, KIR2DS2, MED15P1, RPS6P2, POTEB, TOMM20P2, RP6-191P20.3, HNRNPCL4, RP11-606M12.1, NR1H5P, OLFM5P, RBM22P3, SNX18P10, OR51J1, AWAT1, PATE1, VN1R3, RP11-296O14.1, RARRES2P9,
KRTAP20-1, COX6B1P1, PRR30, CYP2C44, RP11-468N14.4, OR2K2, CNN2P10, CICP17, GPR78, RP11-578F21.3, PHB1P16, C18orf63, RPL12P5, CYCSP53, GLP1R, RP11-432M8.10, CYP3A7, RNF185, TP53TG3F, ALG1L7P, RP11-268P4.2, RP11-93K22.1, RP11-407P15.1, OR10T2, POTEB3,
RP11-50O21.1, AC005779.2, TRBV11-1, AP002414.1, RASSF4, MRPL57P6, ARAP2, PHB1P12, HMGB3P13, ERGIC2, VIPR2, NXPE4, RP4-724P12.2, RPS24P14, ADAM30, UBQLNL, RP11-93H12.3, AK9, C19orf47, MYMK, RP11-436P7.2, ATP7B, APOOP5, UQCRFS1P2, MAP2K1P1,
BZW1P1, RP11-380D15.2, TPM3P4, ITGA2B, TESK2, CTB-49A3.1, NCAPGP2, PMM2P1, LA16C-60G3.8, STOX2, SEPTIN7P8, CTB-75G16.1, TFF2, TUBB8, RP11-325K19.2, DUXB, GABRQ, MCHR2, RP11-420H19.3, RP11-229M1.2, CTAGE3P, RP11-1348G14.1, CTD-2643K12.1, REXO1L2P, INMT,
RPL10P14, C5orf58, SNX18P7, AC079780.3, AP000351.4, AC104306.1, BSX, GOLGA8IP, YIPF3, ACSS1, AHCYP5, CTD-2651B20.4, CHCHD3P1, RP11-386I14.3, NAAA, TRIP10, SPATA31E3P, RP11-307F22.2, SLC50A1, RP11-216M21.4, RP11-29H23.5, TENT5D, LDHBP2, NFKBIB, UBIAD1,
TTC21A, CYP2A7P1, RPS3AP15, PCNPP3, NDUFB4P11, AP002884.2, HNRNPRP1, ARL2BPP3, TRAPPC13P1, RP11-744D14.1, TENT4B, VN2R17P, MYL12BP1, CTC-527H23.1, COX16, MATCAP2, CICP22, ACTR3BP3, RP5-859M6.1, RHBDL2, ZNF432, PRSS38, RP11-734J24.1, MTND4LP3, CTAGE1,
OR5M7P, REG1CP, ZNF962P, OR1AB1P, DPH3P2, YPEL2, PCDHGC5, GPAA1P2, RP11-546B8.6, RP11-546B8.1, RP11-277P12.6, KB-1269D1.8, AC140725.8, MTCYBP4, ASB12, ZNF177, RCOR1, TLR8, AGT, GABRA6, RP11-228M15.1, ASIC4, PTGER1, RP11-149F8.4, RNF215
